hsa-miR-4258
Homo sapiens, Enrichr library TargetScan microRNA 2017

Set type: predicted targets of a microRNA
Resource: http://www.targetscan.org/

Genes (1212):
A4GNT AAK1 AARS2 ABCB5 ABCB9 ABCD4 ABCG4 ABHD11 ABHD2 ABL2 ABLIM2 ACAD9 ACADSB ACAP3 ACHE ACOX1 ACOXL ACSBG1 ACSL6 ACSS3 ADAD2 ADAMTS10 ADAMTS14 ADARB2 ADCK5
ADCY1 ADCY5 ADCYAP1 ADD2 ADGRD1 ADM5 AFAP1 AGAP2 AGFG2 AGMAT AGPAT3 AGRN AIFM2 AIPL1 AK1 AK3 AKR1D1 AKT2 ALDH4A1 ALG1 ALKBH4 ALOX15B AMER3 ANAPC16 ANAPC2
ANGEL2 ANGPT2 ANKFY1 ANKRD11 ANKRD16 ANKRD52 ANKS3 ANP32A ANTXR2 ANXA6 AOC2 AP1S1 APOBEC3A APOC4 APOF APOL1 AQP6 ARF6 ARGFX ARHGAP26 ARHGAP4 ARHGEF18 ARIH2OS ARK2C ARL2
ARMH3 ARNT2 ARSB ARSD ASB13 ASF1B ASPNAT ATAD3A ATAD5 ATF3 ATF5 ATG13 ATM ATP13A1 ATP2B2 ATP5MF-PTCD1 ATRN ATXN1 ATXN3 AXIN1 B3GALT5 B3GALT6 B3GAT1 B4GALT5 BACE1
BAHD1 BAIAP2 BAZ2A BCDIN3D BCL2L11 BCL7A BEAN1 BEND3 BEST2 BHLHE22 BHMT2 BLOC1S3 BORCS5 BORCS7 BRD3 BRD4 BRIP1 BTBD9 BTNL9 C10orf105 C11orf24 C12orf43 C16orf86 C17orf75 C19orf47
C1orf159 C1QTNF2 C1QTNF8 C20orf203 C21orf58 C22orf23 C2CD4C C4orf36 C5orf24 C6orf89 C8orf82 C9orf40 CABP4 CABP5 CACNB1 CACNB4 CACNG1 CACNG6 CACNG8 CAMK2B CAMKK1 CARD10 CASTOR3P CASZ1 CATIP
CAVIN1 CBARP CBS CBX7 CC2D1B CCDC142 CCDC30 CCDC71 CCDC86 CCDC88C CCDC9B CCM2L CCND1 CCR6 CD151 CD164L2 CD300E CD82 CD99L2 CDC14B CDH19 CDH6 CDIPT CDK5R2 CDON
CEBPD CELF4 CELF5 CELF6 CEP126 CEP135 CEP170B CEP19 CERS1 CES3 CFD CFHR5 CFLAR CGN CHD4 CHD5 CHDH CHID1 CHMP6 CHRNB2 CHRNE CHST1 CHST15 CIMAP1B CIMAP1D
CISD3 CLDN14 CLDN5 CLIP2 CLK3 CLUH CLYBL CMTM3 CNN1 CNNM4 CNPY1 CNST CNTD1 COBL COG5 COL1A1 COL26A1 COL9A2 COMMD9 CORO1B CORO6 CORO7 COXFA4L2 CPA4 CPM
CPT1A CPTP CRB2 CREBBP CREBRF CRELD1 CRPPA CRTC1 CSF1 CSF2RB CSK CSNK1G2 CSNK2A1 CTBP1 CTDSPL CTH CTIF CTNNBIP1 CTNS CTSV CTXN1 CUL9 CXADR CYB5R3 CYGB
CYP20A1 CYP26B1 CYP27C1 CYP2U1 CYTH2 DCAF11 DCAF7 DCLK2 DCLRE1B DCTN5 DCUN1D5 DDTL DDX28 DDX51 DDX54 DENND5B DES DFFA DFFB DGCR2 DGKE DGKZ DHDDS DHX38 DHX58
DIDO1 DIPK2B DIRAS1 DLG3 DLGAP4 DLX1 DNAAF10 DNAI2 DNAJB2 DNAJB6 DNAJC21 DNM2 DOCK8 DOT1L DPAGT1 DPP9 DPY19L4 DPYSL5 DRP2 DSEL DSG3 DSTYK DTD1 DUSP15 DUSP9
DYRK1A E2F1 E2F2 E2F7 ECE1 ECSIT EEF2 EEIG1 EFHD2 EFNB3 EHD1 EI24 EIF2AK3 EIF4E1B EIF4G3 ELAPOR1 ELAVL1 ELFN2 ELL ELP3 EML2 EML3 EMX2 ENAH ENGASE
ENTPD4 EP400 EPB41L5 EPHA10 EPHB2 ERCC1 EVI5L EXOC2 EXOC3-AS1 EXTL1 EYA1 F11R F2RL3 FADS3 FAHD1 FAIM2 FAM163A FAM167B FAM184B FAM217B FAM53C FAM78A FAN1 FANCC FAT2
FBLIM1 FBLN2 FBLN5 FBN3 FBXL18 FBXL20 FBXO10 FBXO41 FBXO6 FDXACB1 FGF17 FHIP2B FLNC FOSL2 FOXK1 FOXL2 FOXN3 FOXN4 FOXQ1 FRMD6 FSCN1 FSD1 FSTL3 FZD3 FZD9
GADD45B GALNT2 GALNT4 GATA2 GATD1 GCGR GCK GCLM GDNF GEMIN4 GEMIN8 GET4 GFER GGT5 GGT6 GIMAP1 GIMAP6 GINS4 GIPR GJA3 GJC1 GK5 GLG1 GLIPR2 GLIS2
GLTPD2 GLYCTK GMEB1 GNAI2 GNAL GNB5 GNE GNG7 GNL1 GOLGA7B GORASP2 GP1BA GPATCH4 GPD1 GPIHBP1 GPN2 GPNMB GPR107 GPR108 GPR12 GPR155 GPRIN1 GREB1 GREM1 GRIA3
GRIN2D GRK3 GSR GTF2F1 GTF2H4 GTF2H5 GTPBP10 GUCA1B H1-3 H2AJ H2BC21 H6PD HAPLN2 HDAC4 HDAC6 HELZ2 HERC2 HES5 HES7 HHIPL1 HIC2 HILPDA HIPK2 HNMT HNRNPU
HOOK2 HOXD4 HOXD9 HPN HRCT1 HSDL2 HSH2D HSPB8 HTT ICA1L ICAM3 ICAM4 ICE2 ICMT IDO1 IDS IER3 IFRD1 IGF1R IGF2R IKZF1 IKZF2 IL13 IL17RA IL18R1
IL2RA IL4R IMP4 INHBB INSM1 INSR IPCEF1 IPO9 IQCE IQSEC3 IRF1 IRF4 IRS1 IRS2 ISLR2 ISOC2 ISY1-RAB43 ITGA3 ITIH5 ITPRIPL2 IZUMO4 JAKMIP3 JAM3 JCAD JDP2
JMJD6 JMY JRK KANSL1 KAZN KCNA7 KCNE3 KCNE4 KCNH6 KCNK5 KCNK7 KCNQ2 KCTD15 KCTD16 KCTD21 KCTD5 KDM3B KDSR KIAA0319L KIAA0930 KIAA1755 KIF13B KIF1B KIF1C KIF3C
KIFC3 KLF17 KLF2 KLHL17 KLHL23 KLHL26 KLHL5 KNDC1 KNG1 KPNA6 KREMEN1 KRIT1 KRT20 KRT85 L1TD1 LAIR1 LAMC3 LARP4B LARS1 LDAF1 LDHD LDLR LDLRAD2 LEMD2 LEP
LIMK1 LIMS1 LIN28A LINC01465 LINC02875 LINC03040 LMNB2 LPCAT3 LPGAT1 LPP LRFN1 LRP1 LRP3 LRPAP1 LRPPRC LRRC20 LRRC27 LRRC58 LRRC59 LSAMP LTB4R LYNX1 LYRM7 LZTS1 MACC1
MACO1 MAFG MAFK MAGEB10 MAP2K2 MAP3K9 MAPT MARCHF4 MARVELD3 MAT2A MATN1 MATN4 MAVS MBD1 MBOAT1 MC5R MCFD2 MCUR1 MDFI MED26 MED6 MELTF METTL8 MEX3D MFSD8
MGRN1 MID1IP1 MIDN MIGA1 MINDY2 MKI67 MLC1 MMAB MPPED2 MPST MRC2 MROH6 MRPL12 MRPL34 MRPL57 MRTFA MSC MSI1 MSR1 MTA1 MTHFR MTHFSD MTMR9 MTRFR MX1
MXD4 MYADM MYCT1 MYO10 MYO7B MYOD1 N4BP3 NAA60 NANOS1 NAT16 NAT9 NATD1 NBEAL2 NBL1 NCKAP1L NCOA3 NCOA7 NCS1 NDRG2 NDRG4 NEO1 NEURL1 NEURL4 NEUROD2 NEXN
NFAM1 NFASC NFX1 NGFR NHERF2 NHSL3 NIPA1 NIPSNAP1 NKPD1 NKX2-3 NKX2-8 NLRC5 NLRP12 NMT2 NNAT NOD1 NOL9 NOMO1 NOMO3 NOX4 NPTXR NR1I2 NR4A3 NR5A1 NR5A2
NRARP NRBP1 NRXN2 NSD2 NTN1 NTNG2 NUMBL NUP58 NUS1 NXNL1 NYAP2 NYX OAF OLIG1 OLIG2 OLIG3 OPCML OPRD1 ORAI2 OSR1 OTUD6A OTULINL OTX1 P2RY8 PABPC1L2A
PABPC1L2B PABPN1L PAFAH1B2 PALM PANK1 PAQR6 PARM1 PARP11 PARP15 PAX2 PAX5 PCBD2 PCBP4 PCDH11X PCDH11Y PCDHGA1 PCDHGA10 PCDHGA11 PCDHGA12 PCDHGA2 PCDHGA3 PCDHGA4 PCDHGA5 PCDHGA6 PCDHGA7
PCDHGA8 PCDHGA9 PCDHGB1 PCDHGB2 PCDHGB3 PCDHGB4 PCDHGB5 PCDHGB6 PCDHGB7 PCDHGC3 PCDHGC4 PCDHGC5 PCLAF PCSK4 PCYT1B PCYT2 PDE11A PDE4C PDE4DIP PDE7B PDHA1 PDLIM2 PDXK PEX10 PFKFB2
PGAP2 PGCKA1 PGPEP1 PHACTR4 PHF13 PHF19 PHF21A PHF8 PHKB PHLDB3 PHRF1 PI4KB PIGQ PIGS PIGX PIK3R2 PIK3R5 PIM1 PISD PITX1 PKD1 PKDCC PKNOX2 PKP1 PLA2G2F
PLA2G4E PLCD3 PLCL1 PLEKHM2 PMEPA1 PNPLA3 PNPT1 POC1B-GALNT4 PODNL1 POLD1 POLDIP2 POLE3 POLR2E POLR2J3 POM121 POU2AF1 POU2F1 POU3F1 POU4F1 PPCDC PPM1F PPP1R37 PPP1R3B PPTC7 PRCD
PRELP PRKAG2 PRKAR1B PRKD3 PRKRIP1 PRKX PRR11 PRRC2C PRRG4 PRRT2 PRRT3 PRXL2B PSD PSMD11 PSME3 PTCD1 PTCH2 PTGDR2 PTPRN PURB PUSL1 PVR PYCR3 PYGB PYGO2
QPRT QRFPR QRSL1 QSOX1 QSOX2 QTRT2 RAB11B RAB2B RAB35 RAB36 RAB3B RAB3D RAB3GAP2 RAB40C RAB43 RABGEF1 RAD18 RAF1 RAI1 RALGPS1 RALY RAPGEF1 RASA4 RASGRF1 RASL10B
RASSF10 RAX2 RBBP5 RBBP8NL RBFOX3 RBM3 RBM33 RBM38 RCOR2 REM1 RER1 REXO1L1P RFC2 RFLNA RFX2 RGL4 RGS3 RHOBTB2 RIMKLA RIMS2 RIN1 RIN2 RMND5A RNF122 RNF125
RNF166 RNF224 RNF4 RNPEPL1 RPL27A RPL36A RPP14 RPRD2 RPTOR RRBP1 RRP1 RRP7A RTCB RTN4RL1 RUNX3 RXRA S100A3 S100A7A SACK1G SAP30BP SBF1 SBNO1 SBNO2 SCAMP1 SCARF2
SCN2B SCO1 SCRN1 SCRN2 SDHAF1 SDK1 SEC14L2 SEC14L5 SEC16A SECTM1 SEMA3E SEMA3G SEMA4C SEMA4D SEMA5A SEMA6B SENP5 SEPTIN5 SEPTIN8 SEPTIN9 SERP2 SERPINE1 SERTAD2 SESN2 SETD1A
SETD3 SETX SEZ6L SGCD SGSM1 SGTB SH3RF3 SHANK2 SHANK3 SHB SHC1 SHC3 SHE SHROOM1 SIAH3 SIDT1 SIGLEC11 SIGLEC8 SIK3 SIRT2 SLC11A1 SLC12A6 SLC13A1 SLC14A2 SLC16A12
SLC16A2 SLC16A3 SLC17A9 SLC22A17 SLC25A35 SLC25A4 SLC26A1 SLC26A4 SLC2A3 SLC30A3 SLC34A2 SLC35E2A SLC35E2B SLC35F1 SLC35F2 SLC37A1 SLC37A2 SLC39A10 SLC39A5 SLC43A2 SLC4A1 SLC6A1 SLC6A19 SLC6A8 SLC7A14
SLC8A1 SLC9A8 SLCO3A1 SLIT1 SMAD6 SMAD9 SMG1 SMG7 SNAP29 SNAP47 SNAPC1 SNAPC2 SNAPC3 SNN SNX1 SNX8 SNX9 SOBP SOCS4 SOX11 SOX8 SP2 SP6 SPDYA SPECC1L
SPI1 SPN SPRN SPRY4 SPRYD7 SPTB SPTBN4 SPTLC2 SRCIN1 SSBP3 ST3GAL1 STAC2 STAT3 STK10 STK11 STK35 STMND1 STOM STOML1 STPG1 STUM STX12 SV2A SWAP70 SYNGAP1
SYNGR2 SYNRG SYS1 SYT2 SYT7 SZRD1 TAF1A TAF5L TAFA5 TAFAZZIN TBC1D15 TBC1D28 TBC1D3 TBC1D3H TCF21 TCF7L1 TECPR2 TEF TELO2 TFAP2B TFDP2 TFF3 TGFB2 TGOLN2 THAP3
THRA THRAP3 THSD4 THUMPD3 TIMELESS TK2 TLCD2 TLX2 TLX3 TM9SF4 TMBIM6 TMC8 TMEM120B TMEM127 TMEM132C TMEM151A TMEM164 TMEM185B TMEM186 TMEM192 TMEM201 TMEM229A TMEM240 TMEM250 TMEM45B
TMEM59L TMEM63A TMEM63C TMEM92 TMIE TMLHE TMOD2 TMPRSS6 TMT1A TMUB1 TMUB2 TNFAIP1 TNFRSF12A TNFRSF1B TNFRSF9 TNFSF14 TNIP3 TNK2 TNPO1 TNPO2 TNRC6C TOLLIP TOM1L2 TOR3A TOR4A
TOX2 TP73 TPCN2 TPPP TRAF3 TRARG1 TRIM25 TRIM67 TRIOBP TRIP13 TRMT6 TRPV3 TRUB2 TSPAN10 TSPAN14 TSPAN17 TSPAN33 TSPAN9 TSPEAR TSSK1B TTPAL TUB TUBD1 TWIST2 TXNDC15
UBA52 UBAP1 UBE2B UBE2G2 UBIAD1 UBL4A UGT3A2 ULK1 UNC119 UNC13A UNK UNKL USP49 VASH1 VAT1 VAV2 VAX1 VIPR2 VPS4A VPS4B VPS53 VSIG10 VSIR VSTM4 VWA1
WDR17 WDR20 WDR25 WDR86 WNT3A WNT5B WNT8A WTIP WWC1 WWP2 XIAP XKR5 XYLT2 YIPF5 YRDC YWHAZ ZBP1 ZBTB40 ZBTB7A ZBTB7B ZBTB8A ZC3H4 ZC3H6 ZCCHC24 ZDHHC1
ZDHHC20 ZDHHC3 ZDHHC8 ZFP14 ZFP36L1 ZMIZ1 ZNF217 ZNF276 ZNF362 ZNF385A ZNF500 ZNF503 ZNF507 ZNF512B ZNF514 ZNF526 ZNF543 ZNF555 ZNF561 ZNF572 ZNF587 ZNF599 ZNF618 ZNF626 ZNF697
ZNF707 ZNF737 ZNF740 ZNF770 ZNF783 ZNF787 ZNF841 ZNF91 ZNFX1 ZSWIM1 ZXDC ZYG11B
